Gene list: regulation of cell communication (GO:0010646)
Species: Caenorhabditis elegans
Database: WormEnrichr library GO Biological Process AutoRIF
Set type: genes linked to the term through PubMed papers that mention both

Genes (72):
- lag-2 (Protein lag-2)
- gck-1 (Germinal center kinase 1;non-specific serine/threonine protein kinase)
- bkip-1 (BK channel Interacting Protein)
- osm-12 (BBSome complex member bbs-7)
- inx-14 (Innexin-14)
- nlp-20 (Neuropeptide-Like Protein)
- dyn-1 (Dynamin)
- nsy-4 (Clc-like protein)
- daf-7 (Dauer larva development regulatory growth factor daf-7)
- plp-1 (Transcriptional activator plp-1)
- mpk-1 (Mitogen-activated protein kinase mpk-1)
- let-23 (Receptor tyrosine-protein kinase let-23;receptor protein-tyrosine kinase)
- egl-1 (Programmed cell death activator egl-1)
- skn-1 (BZIP domain-containing protein;Protein skinhead-1)
- rab-3 (Ras-related protein Rab-3)
- tir-1 (ADP-ribosyl cyclase/cyclic ADP-ribose hydrolase;NAD(+) hydrolase tir-1;Sterile alpha and TIR motif-containing protein 1)
- lin-35 (Retinoblastoma-like protein homolog lin-35)
- spr-1 (REST corepressor spr-1)
- octr-1 (G-protein coupled receptors family 1 profile domain-containing protein)
- pbo-4 (Na(+)/H(+) exchanger protein 7)
- npr-5 (G-protein coupled receptors family 1 profile domain-containing protein)
- lin-12 (lin-12/Notch intracellular domain)
- lin-17 (Frizzled-4)
- slo-2 (RCK N-terminal domain-containing protein)
- ced-13 (uncharacterized protein)
- npr-4 (G-protein coupled receptors family 1 profile domain-containing protein)
- inx-9 (Innexin)
- ilys-3 (Invertebrate-type lysozyme 3)
- inx-19 (Innexin-19)
- ark-1 (Ack-related non-receptor tyrosine kinase)
- inx-22 (Innexin)
- twk-1 (Potassium channel domain-containing protein)
- nlg-1 (Carboxylesterase type B domain-containing protein;Neuroligin-1)
- flp-18 (SVPGVLRF-amide 3)
- lip-1 (Dual specificity protein phosphatase lip-1)
- gst-4 (Glutathione S-transferase 4)
- lin-29 (C2H2-type domain-containing protein;Zinc finger transcription factor lin-29)
- K07C5.2 (NADP-dependent oxidoreductase domain-containing protein)
- sacy-1 (RNA helicase)
- gcs-1 (Glutamate--cysteine ligase)
- lin-3 (EGF-like domain-containing protein;Protein lin-3)
- pop-1 (Protein pop-1)
- unc-2 (Voltage-dependent calcium channel type A subunit alpha-1)
- glp-1 (glp-1/Notch intracellular domain)
- gcy-33 (Soluble guanylate cyclase gcy-33;guanylate cyclase)
- srbc-66 (Serpentine Receptor, class BC (Class B-like))
- end-1 (GATA-type domain-containing protein)
- inx-8 (Innexin-8)
- cav-2 (Caveolin-2)
- pax-2 (Paired box protein 2 homolog)
- cog-1 (Homeobox domain-containing protein)
- lin-11 (Protein lin-11)
- srbc-64 (Serpentine Receptor, class BC (Class B-like))
- daf-28 (uncharacterized protein)
- lin-39 (Homeobox protein lin-39)
- inx-21 (Innexin)
- med-1 (GATA-type domain-containing protein)
- mab-7 (Protein male abnormal 7)
- cav-1 (Caveolin;Caveolin-1)
- egl-38 (Paired box protein 5 homolog)
- unc-6 (Netrin unc-6)
- hsf-1 (Heat shock transcription factor hsf-1)
- snpc-4 (snRNA-activating protein complex subunit 4 homolog)
- lin-18 (Inactive tyrosine-protein kinase RYK)
- unc-40 (Netrin receptor unc-40)
- F46C5.9 (WD_REPEATS_REGION domain-containing protein)
- atf-4 (Transcription factor atf-4 homolog)
- cmk-1 (Calcium/calmodulin-dependent protein kinase type 1)
- osm-9 (Ion transport domain-containing protein)
- atfs-1 (Stress activated transcription factor atfs-1)
- swsn-4 (SWI/SNF chromatin remodeling complex core catalytic subunit swsn-4)
- egl-19 (Voltage-dependent L-type calcium channel subunit alpha)
